Organism: Homo sapiens
Source: Harmonizome dataset GO Molecular Function Annotations 2025
Set type: molecular function
Association: gene-molecular function associations from curated gene annotations
Measurement: association by literature curation

Genes (459):
CXXC4, ZNF593, QPCT, ATP7A, MT1F, THAP1, PKMYT1, SMAD3, ARIH1, MOGAT1, TRIM28, ADO, GDA, MGAT5, CDIP1, ZNF117, PEX12, ATOX1, PTGR2, ACOD1, ADAMTS3, LNPEP, RAG1, SMPDL3B, ZMYND8,
HIF1AN, KPNB1, SIRT5, QPCTL, RABIF, KDM2B, MDM4, PCK1, SEC23A, MT1M, LARGE1, KDM4C, D2HGDH, RNF125, SEC24D, TRIM8, TAB3, RC3H1, FBXL5, EXD2, SCO2, LCN2, MELTF, EPRS1, FEN1,
MSRB2, SORD, MT3, ADAMTS4, ITGB1BP2, ACO2, GALNT1, UHRF1, RAG2, DCT, ITPR3, LIMS1, PHF8, GTF2B, PRDM2, PRKN, GALNT2, PCDHB16, XPNPEP1, MEFV, BIRC2, ZNF2, PRIM1, TIMM9, CYP3A4,
RIGI, BBOX1, LONP1, PDXK, SCD, S100A13, PML, KDM3A, AOC3, TINAGL1, USP21, RPH3A, ZFP37, SOD3, MGAT5B, AGMO, RICTOR, RABGGTB, POLR2L, DHX58, ANPEP, ADH7, MDM2, SNRPC, MPPE1,
SEMG2, ADAMDEC1, MT1X, ACMSD, DPP3, TRHDE, ZNF212, RNF7, COX17, COMMD3-BMI1, PHF14, NRG1, TK1, SAP30L, CHURC1-FNTB, ZNF675, ZFPM2, ATP2C1, FBF1, ZACN, TRAF7, CZIB, PHF5A, IMPA1, SHH,
ISCU, ACR, ZNF185, SUV39H2, TAB2, MORC2, CHD3, GALT, POLR2A, RBAK-RBAKDN, ACE2, P2RX4, MTARC2, ACE, ZNF214, BAZ1B, NUDT12, ZNF93, ZDHHC20, SNCB, SEC24C, SMPDL3A, KDM1B, ZNF282, MMP23B,
ADAM30, TRIM24, ZMYND11, ZNF84, TNKS, LITAFD, CDO1, TMEM163, CCS, ZNF331, MMP8, S100A7, EGR1, BHMT, BIRC5, SLC4A8, KDM5B, S100A5, KDM7A, POLR1B, APOA4, PRND, ZKSCAN5, NAALADL1, ATP13A2,
POLR3A, ADH5, NEK4, CALR, POMGNT1, RASGRP1, BHMT2, APOBEC3F, IFIH1, JMJD6, PARP1, ERAP2, DPEP1, MYRIP, POLR3K, PCK2, ENPP7, TARS1, ZNF8, CSRP1, TES, SEC24A, PEX10, SLC39A4, PRNP,
SIRT6, LOXL3, HMGCL, MYCBP2, BKGD, UBA5, CUTC, IKZF5, CLIP1, ENPP3, MT1H, ESCO1, SCD5, PRIMPOL, FAM20C, ZBTB32, LITAF, ADA2, ADH1A, NANOS3, SAMHD1, ABCE1, ZNF711, TET3, RNF8,
ENDOU, CDA, ASAH2, GYG1, PTPN1, XPNPEP3, S100A9, ZNF184, LTF, ALKBH8, ALAD, PAPPA, KDM5A, FTH1, LCN1, FTMT, IDE, SIRT2, TYW5, ADH1C, NQO2, RCHY1, PITRM1, SIAH1, MOXD1,
NPEPPS, PLOD3, AOC2, NAPEPLD, ADH6, HDAC4, IL1A, ADA, XYLT2, ZFYVE1, MSRB1, EEA1, ZNF92, GPC1, ZNF3, FBXL19, KNG1, SLC11A2, ZCCHC4, DYRK2, ADH1B, TRIM54, TIMM8B, LTA4H, RNF2,
THAP11, MPPED2, UPB1, DUSP12, XXYLT1, ABO, RXRA, CHMP1A, PARK7, SIRT3, COA6, MTPAP, RPS29, SMPD1, LACTB2, ECE1, ZNF75D, ZNF91, ALPP, NDRG1, NT5E, ZNF195, ANG, PLA2G15, ACER3,
PGGT1B, APOBEC3G, WDFY1, B4GALT1, PDE2A, GLO1, ZNF208, TET1, TYR, DNAJC24, SLFN13, TIMM13, LANCL1, CA9, CYLD, FTL, RNF112, ADAM8, ZMYM2, MT1B, ZFPL1, NUDT8, POLA1, IDI1, PLSCR3,
PLSCR1, TNP2, RNPEP, MMP12, APIP, CIAPIN1, RASSF1, NFU1, SLC31A1, DBH, PIAS4, SEC24B, TIMP2, S100A12, CHORDC1, MSRB3, SIVA1, BLM, NSD1, DPYS, ALOX15, SNCA, CD4, NANOS1, CDADC1,
PAPPA2, MMP13, TP53, PRM2, WRN, KDM2A, GALNT3, GCH1, DOHH, ENPEP, MT1A, ALOX5, CTCF, ZNF90, ZIM2, DHH, POC1B-GALNT4, SOD1, LACC1, ATP7B, KAT6A, TIMM10, GLI2, ISCA2, ABL1,
MOGAT2, CALB1, COMMD1, AOX1, CYP2R1, GLRA1, NUDT16, RGN, USP33, TRIM2, SLC30A8, RIOX1, MT1E, MMP16, MBD1, TNFSF10, KLF4, ENPP5, POLR1A, MT2A, SLC48A1, ARG2, SHANK3, ETHE1, LOXL2,
GRIN2A, MMP9, KDM4A, KDM5C, SKI, CUTA, KMT2A, ARHGEF2, ZDHHC15, IKZF4, DPF3, RPS27, HDAC10, ENPP1, POLR3B, ERAP1, S100A8, S100B, PAPOLA, ZNF205, NUDT3, PHF2, PHEX, FDX1, AOC1,
SLU7, ENPP2, TIMP1, ADAM33, LVRN, TDP2, KMT2B, CA2, PPP1CA, MT1G, GRIN2B, B4GALT7, CRIP2, ADPRM, ADAMTS13, SOD2, PPM1K, TET2, ALOX15B, LARGE2, WT1, HHIP, MTARC1, PPM1M, ABL2,
RNF26, PPARG, CNRIP1, SEMG1, AIRE, CPA2, RBSN, CXXC5, ADCY2

Set: transition metal ion binding
Interacting selectively and non-covalently with a transition metal ions; a transition metal is an element whose atom has an incomplete d-subshell of extranuclear electrons, or which gives rise to a cation or cations with an incomplete d-subshell. Transition metals often have more than one valency state. Biologically relevant transition metals include vanadium, manganese, iron, copper, cobalt, nickel, molybdenum and silver. (Gene Ontology, GO_0046914)
Link: http://amigo.geneontology.org/amigo/term/GO:0046914
